Organism: Homo sapiens
Source: Probes & Drugs

Targets (9):
- MAPT (microtubule associated protein tau): biochemical pActivity 4.9
- PKM (pyruvate kinase M1/2): biochemical pActivity 4.5
- ALDH1A1 (aldehyde dehydrogenase 1 family member A1): biochemical pActivity 4.85
- POLB (DNA polymerase beta): biochemical pActivity 4.65
- FFP: biochemical pActivity 4.25
- KMT2A (lysine methyltransferase 2A): biochemical pActivity 4.5
- AMPC: biochemical pActivity 4.05
- TGR: biochemical pActivity 4.4
- MEN1 (menin 1): biochemical pActivity 4.5

Compound: PD231353
